Organism: Homo sapiens
Source: GeneSigDB
Tissue: Breast
Study organism: Human
Platform: affy_U133A
Source paper: PMID 18427120, DataS51

Genes (141):
- ADGRG6 (adhesion G protein-coupled receptor G6)
- ASF1B (anti-silencing function 1B histone chaperone)
- ASPM (assembly factor for spindle microtubules)
- ATF3 (activating transcription factor 3)
- AURKA (aurora kinase A)
- AURKB (aurora kinase B)
- BIRC5 (baculoviral IAP repeat containing 5)
- BLM (BLM RecQ like helicase)
- BRCA1 (BRCA1 DNA repair associated)
- BUB1 (BUB1 mitotic checkpoint serine/threonine kinase)
- BUB1B (BUB1 mitotic checkpoint serine/threonine kinase B)
- C1S (complement C1s)
- CASP3 (caspase 3)
- CCN3 (cellular communication network factor 3)
- CCNA2 (cyclin A2)
- CCNB1 (cyclin B1)
- CCNB2 (cyclin B2)
- CCNE2 (cyclin E2)
- CDC20 (cell division cycle 20)
- CDC25B (cell division cycle 25B)
- CDC25C (cell division cycle 25C)
- CDC45 (cell division cycle 45)
- CDC6 (cell division cycle 6)
- CDC7 (cell division cycle 7)
- CDCA3 (cell division cycle associated 3)
- CDCA8 (cell division cycle associated 8)
- CDKN3 (cyclin dependent kinase inhibitor 3)
- CENPA (centromere protein A)
- CENPE (centromere protein E)
- CENPF (centromere protein F)
- CENPU (centromere protein U)
- CHEK1 (checkpoint kinase 1)
- CHKA (choline kinase alpha)
- CIRBP (cold inducible RNA binding protein)
- CKAP2 (cytoskeleton associated protein 2)
- CKS2 (CDC28 protein kinase regulatory subunit 2)
- DCTD (dCMP deaminase)
- DDIT4 (DNA damage inducible transcript 4)
- DIXDC1 (DIX domain containing 1)
- DLGAP5 (DLG associated protein 5)
- DNA2 (DNA replication helicase/nuclease 2)
- ESPL1 (extra spindle pole bodies like 1, separase)
- ETV5 (ETS variant transcription factor 5)
- EXO1 (exonuclease 1)
- EYA2 (EYA transcriptional coactivator and phosphatase 2)
- EZH2 (enhancer of zeste 2 polycomb repressive complex 2 subunit)
- FAS (Fas cell surface death receptor)
- FBXO5 (F-box protein 5)
- FEN1 (flap structure-specific endonuclease 1)
- FOS (Fos proto-oncogene, AP-1 transcription factor subunit)
- FOXN3 (forkhead box N3)
- GADD45A (growth arrest and DNA damage inducible alpha)
- GATM (glycine amidinotransferase)
- GHR (growth hormone receptor)
- GNAQ (G protein subunit alpha q)
- H1-2 (H1.2 linker histone, cluster member)
- HMGA1 (high mobility group AT-hook 1)
- HMGB2 (high mobility group box 2)
- HMMR (hyaluronan mediated motility receptor)
- HSPA4L (heat shock protein family A (Hsp70) member 4 like)
- ITGB5 (integrin subunit beta 5)
- KIF11 (kinesin family member 11)
- KIF18A (kinesin family member 18A)
- KIF20A (kinesin family member 20A)
- KIF22 (kinesin family member 22)
- KIF23 (kinesin family member 23)
- KIF2C (kinesin family member 2C)
- KPNA2 (karyopherin subunit alpha 2)
- LAMP2 (lysosome associated membrane protein 2)
- LAT2 (linker for activation of T cells family member 2)
- LIG1 (DNA ligase 1)
- LSM4 (LSM4 homolog, U6 small nuclear RNA and mRNA degradation associated)
- MAD2L1 (mitotic arrest deficient 2 like 1)
- MCM3 (minichromosome maintenance complex component 3)
- MCM4 (minichromosome maintenance complex component 4)
- MCM5 (minichromosome maintenance complex component 5)
- MCM6 (minichromosome maintenance complex component 6)
- MELK (maternal embryonic leucine zipper kinase)
- MKI67 (marker of proliferation Ki-67)
- MRE11 (MRE11 double strand break repair nuclease)
- MTM1 (myotubularin 1)
- MXRA8 (matrix remodeling associated 8)
- NCAPG2 (non-SMC condensin II complex subunit G2)
- NCAPH (non-SMC condensin I complex subunit H)
- NDC80 (NDC80 kinetochore complex component)
- NEDD4L (NEDD4 like E3 ubiquitin protein ligase)
- NEK2 (NIMA related kinase 2)
- NME1-NME2 (NME1-NME2 readthrough)
- NSD2 (nuclear receptor binding SET domain protein 2)
- NUP205 (nucleoporin 205)
- NUP93 (nucleoporin 93)
- NUSAP1 (nucleolar and spindle associated protein 1)
- OGN (osteoglycin)
- PBK (PDZ binding kinase)
- PBXIP1 (PBX homeobox interacting protein 1)
- PLK1 (polo like kinase 1)
- PLK4 (polo like kinase 4)
- POLD1 (DNA polymerase delta 1, catalytic subunit)
- POLE2 (DNA polymerase epsilon 2, accessory subunit)
- POSTN (periostin)
- PRC1 (protein regulator of cytokinesis 1)
- PRKG2 (protein kinase cGMP-dependent 2)
- PSAT1 (phosphoserine aminotransferase 1)
- PTTG1 (PTTG1 regulator of sister chromatid separation, securin)
- RACGAP1 (Rac GTPase activating protein 1)
- RAD51 (RAD51 recombinase)
- RAD51AP1 (RAD51 associated protein 1)
- RCC1 (regulator of chromosome condensation 1)
- RFC4 (replication factor C subunit 4)
- RPL22 (ribosomal protein L22)
- RRM1 (ribonucleotide reductase catalytic subunit M1)
- RRM2 (ribonucleotide reductase regulatory subunit M2)
- SEMA3C (semaphorin 3C)
- SHCBP1 (SHC binding and spindle associated 1)
- SKP2 (S-phase kinase associated protein 2)
- SMC2 (structural maintenance of chromosomes 2)
- SMC4 (structural maintenance of chromosomes 4)
- SORL1 (sortilin related receptor 1)
- SPAG5 (sperm associated antigen 5)
- SPC25 (SPC25 component of NDC80 kinetochore complex)
- STEAP1 (STEAP family member 1)
- STMN1 (stathmin 1)
- SYNPO (synaptopodin)
- TACC3 (transforming acidic coiled-coil containing protein 3)
- TGFBR1 (transforming growth factor beta receptor 1)
- TIMELESS (timeless circadian regulator)
- TK1 (thymidine kinase 1)
- TLE4 (TLE family member 4, transcriptional corepressor)
- TOP2A (DNA topoisomerase II alpha)
- TOPBP1 (DNA topoisomerase II binding protein 1)
- TPX2 (TPX2 microtubule nucleation factor)
- TRIB3 (tribbles pseudokinase 3)
- TRIP13 (thyroid hormone receptor interactor 13)
- TROAP (trophinin associated protein)
- TTK (TTK protein kinase)
- TXNIP (thioredoxin interacting protein)
- UBE2C (ubiquitin conjugating enzyme E2 C)
- WDHD1 (WD repeat and HMG-box DNA binding protein 1)
- WIZ (WIZ zinc finger)
- ZBTB10 (zinc finger and BTB domain containing 10)
- ZWILCH (zwilch kinetochore protein)

Signature: Breast_Crawford08_187genes
Dataset S5. Brd4 signature genes predicting survival in all five human breast cancer cohorts 
